Organism: Saccharomyces cerevisiae S288C
Source: Gene Ontology annotations
Aspect: biological process
Evidence codes: NAS non-traceable author statement

Genes annotated directly (3):
- SLD3 (Sld3p): involved in, NAS PMID:17167417
- SLD2 (Sld2p): involved in, NAS PMID:17167417
- DPB11 (protein kinase activating protein DPB11): involved in, NAS PMID:17167417

Complexes and other annotated entities (1):
- DPB11-SLD3-SLD2 DNA replication complex: involved in, NAS PMID:17167417

Further genes annotated to more specific terms (4):
FKH1, DBF4, RIF1, FKH2

GO term: regulation of mitotic DNA replication initiation
Any process that modulates the frequency, rate or extent of DNA replication initiation involved in mitotic DNA replication.
Identifier: GO:1903466
Synonyms: regulation of DNA replication initiation involved in mitotic cell cycle DNA replication
Parent terms: is a regulation of DNA-templated DNA replication initiation; is a regulation of mitotic cell cycle DNA replication
Regulates: regulates mitotic DNA replication initiation
Child terms with annotated genes: regulation of mitotic DNA replication initiation from late origin (1); negative regulation of mitotic DNA replication initiation (1); positive regulation of DNA replication initiation (3)
